Organism: Homo sapiens
Source: Enrichr
Each entry lists genes read from a pathway figure of a published paper.

## PMC2749259 F2
Genes: SOCS3, STAT1, STAT3, IL6R, JAK1

## PMC2749270 F1
Genes: LYN, SPHK2, SPHK1, FYN, PGD

## PMC7016816 F1
Genes: GPX4, TFRC, GSS, LPCAT3, SLC3A2, ACSL4, SLC7A11

## PMC2749675 F1
Genes: GSK3B, APC, CDH1, LRP6, LRP5, DAAM1, NLK

## PMC2749695 F4
Genes: APC, RHEB, MYC, PTEN, MTOR, BMPR1A, MDM2

## PMC2749862 F5
Genes: BCLAF1, PRPF4, ARMC8, SRRM1, NKTR, ZFP91

## PMC3443857 F1
Genes: MUC1, BMP2, HAND2, IHH, WNT4

## PMC7565467 F2
Genes: RB1, ARC, JUN, STIM1, MAK, MYC, FOS, ORAI1

## PMC2752832 F7
Genes: ATF2, SRC, EGF, CDCP1, JUN, SPHK1, EGFR

## PMC2753670 F3
Genes: IL4R, STAT1, SYK, IL27, TYK2, JAK1

## PMC2754156 F3
Genes: MYD88, TRAF6, LBP, TIRAP, IRAK4, CD14

## PMC5054901 F2
Genes: MYD88, PHLPP2, TRAF6, IRAK1, PTEN, ICOS

## PMC4480161 F1
Genes: FIS1, ENDOG, HTRA2, AIF1, DNM1

## PMC2756767 F3
Genes: PC, PCX, PDK1, HK1, MTOR, IGF1R, HK2

## PMC2756960 F8
Genes: IRS1, TXNIP, PTEN, PARK7, IGF1, MTOR, IGF1R

## PMC2757047 F3
Genes: SEMA3D, CDK5, APOE, TWIST1, CCK, VLDLR

## PMC2757135 F1
Genes: NPC2, CYP11A1, STAR, TSPO, NPC1

## PMC2757293 F2
Genes: STAT1, TBK1, STAT2, IRF3, IRF9, TRAF3, TYK2, JAK1

## PMC2757940 F2
Genes: SMO, SUFU, FRS2, GRB2, GLI1

## PMC2757955 F10
Genes: SKI, EGF, IGFBP3, SPHK1, EGFR

## PMC4018451 F1
Genes: IRS1, BAD, AKT1, PTEN, TSC2, PDK1, FOXO3, PDK2

## PMC2758611 F6
Genes: SMAD3, SMAD2, SMAD4, PTEN, HRAS, TGFBR1, TGFBR2

## PMC3101043 F2
Genes: MYD88, TBK1, TOLLIP, TRAF6, TIRAP

## PMC7793864 F1
Genes: ACLY, LDHB, LDHA, PSAT1, PHGDH

## PMC2761108 F8
Genes: TH, SMAD4, HAND2, DBH, GATA3, ASCL1

## PMC2761207 F1
Genes: MCEE, MMAB, PCCB, PCCA, MMUT, MMAA, MMACHC, CBL

## PMC3260150 F2
Genes: ADAM19, DAXX, BAD, FPGT, CFLAR, ST3GAL6

## PMC2762706 F3
Genes: EPO, LDHA, SUMO1, ARNT, VHL, P4HB, VEGFA

## PMC2762943 F1
Genes: EGF, PTEN, TGFA, GRB2, EGFR

## PMC2762943 F3
Genes: FAS, E2F1, MYC, BAX, MDM2

## PMC2763047 F3
Genes: FGF9, TGFA, FGF2, AREG, EGFR, EREG

## PMC2763495 F1
Genes: LDHA, MYC, PTEN, PDK1, CIT

## PMC4768065 F7
Genes: TLR2, MYD88, EGF, ARG1, IFNG, SPRY2

## PMC7026586 F7
Genes: RNF168, RIF1, TRP53BP1, BRCA1, TP53BP1, RNF8

## PMC2764635 F1
Genes: EGF, CRK, BRAF, GRB2, EGFR, RAF1

## PMC2764635 F7
Genes: RET, GAB1, BRAF, FRS2, GRB2

## PMC2764635 F8
Genes: EGF, MAL, CRK, BRAF, GRB2, EGFR, RAF1

## PMC2766052 F8
Genes: MAVS, TBK1, IRF3, TRAF3, IRF7

## PMC2766659 F4
Genes: BMP4, SRC, SMAD5, SMAD4, GDNF, LHX1

## PMC2766922 F2
Genes: BCR, CD160, BTLA, TRAF3, NEB, TRAF2, GRB2


Collection: PFOCR Pathways 2023
